Gene list: 15208663-SuppTable1b
Species: Homo sapiens
Database: Harmonizome dataset GeneSigDB Published Gene Signatures
Study: PMID:15208663
Link: http://genesigdb.org/genesigdb/signaturedetail.jsp?signatureId=15208663-SuppTable1b
Set type: PubMedID
Association: gene-PubMedID associations by PubMedID of publication reporting gene signature
Measurement: association by data aggregation

Genes (151):
EMP1, CCL21, ST6GALNAC6, ADAMDEC1, CA7, POU2AF1, MS4A12, CES2, ABCG2, CAMK2N1, ITLN1, CA1, TRIM31, SEMA6D, CES3, CEACAM1, MGP, TSPAN1, FDCSP, UGP2, HMGCS2, RN7SK, CNNM4, ARL14, ANPEP,
MS4A1, CD19, CA12, VSIG2, VIP, BTNL3, TYK2, CKB, LY9, MYL9, ACSF2, SLC17A1, EDN3, PTP4A1, PDE9A, SLITRK3, MT2A, MEP1A, PLCD1, MYO1A, GSN, NKX6-1, VPREB3, AQP8, NCF1,
DNAJB2, IGKC, ENTPD5, OGN, DHRS9, SPINK5, CDHR5, SFRP1, BMP2, TMPRSS2, MAN2A1, GNA11, GCNT3, MUC2, ENDOD1, CLCA4, EVI2B, METTL1, SULT1B1, ITM2C, MYLK, PGM1, VILL, HIBCH, UGT1A6,
MGLL, ITPKA, SYNPO2, JPH3, IGLJ3, TMOD2, PLPP1, CLDN23, SLC1A1, CA6, TMEM37, SLC26A2, NAT2, HSD17B2, KRT20, SPTBN1, DUSP1, NXPE4, CCT5, SELENBP1, STBD1, GCG, CA4, PYY, FHL1,
KLF6, ADRA2A, CDHR2, CRYAB, GPT, MUC12, NUTF2, CLCA1, ABHD3, B3GNT7, PDK4, TST, PRKACB, FRMD1, C4BPB, MT1H, EPAS1, AKR1C4, VIPR1, SLC22A7, HSD3B2, PPP1R14D, GBA3, FCGBP, C14orf132,
ACTG2, SELENOP, CA2, PAPSS2, ADH1A, PRDX6, PDCD4, ACAA2, CASQ2, CEACAM7, SLC4A4, SLC9A3, CNN1, HAMP, PLS1, SECTM1, CCL19, CD22, EPHX2, ACADS, KCNMA1, SLC20A1, GUCA1B, MOGAT2, MAP4K1,
HSD11B2
